# Central Hypoventilation

Organism: Homo sapiens
Source: Harmonizome dataset DisGeNET Gene-Phenotype Associations
Set type: phenotype
Association: gene-phenotype associations curated from genetic association studies
Measurement: genetic association by data aggregation from genome-wide association and other genetic association studies

Genes (16):
ASCL1 DCTN1 EDN3 GDNF MECP2 MYPN NDUFAF2 NDUFAF3 NDUFB8 NDUFS2 PHOX2B RET SCO2 SURF1 TPM2 TPM3

Link: https://www.disgenet.org/browser/0/1/0/C3805839
